Enterobacteria phage S13: curated Gene Ontology annotations
Source: UniProt-GOA
Evidence codes: ISS sequence or structural similarity

host cell cytoplasm (cellular component, GO:0030430)
- D (External scaffolding protein D): located in, ISS
- B (Internal scaffolding protein B): located in, ISS
